microRNA set: WP435 One Carbon Metabolism
Species: Mus musculus
Database: miEAA, miRWalk Pathways mature

microRNAs (13):
mmu-miR-124-3p, mmu-miR-136-5p, mmu-miR-148a-3p, mmu-miR-15a-5p, mmu-miR-17-5p, mmu-miR-29a-3p, mmu-miR-29b-3p, mmu-miR-30e-5p, mmu-miR-34b-5p, mmu-miR-362-5p, mmu-miR-425-5p, mmu-miR-541-5p, mmu-miR-7b-5p
